Organism: Homo sapiens
Source: KEA3, mentha library
Content: binding partners from mentha

Interacting proteins (6):
- ANKRD40 (ankyrin repeat domain 40)
- APP (amyloid beta precursor protein)
- SULT1A3 (sulfotransferase family 1A member 3)
- SULT1A4 (sulfotransferase family 1A member 4)
- UBE2V1 (ubiquitin conjugating enzyme E2 V1)
- YWHAQ (tyrosine 3-monooxygenase/tryptophan 5-monooxygenase activation protein theta)

Kinase: ULK4 (unc-51 like kinase 4)
